Organism: Homo sapiens
Source: DisGeNET, all sources
Class: Disease or Syndrome

Score 0.3 or more (2):
WFS1, CISD2

Score below 0.1, mostly text-mined (26):
- GLP1R (glucagon like peptide 1 receptor)
- ATP2A2 (ATPase sarcoplasmic/endoplasmic reticulum Ca2+ transporting 2)
- CAPN2 (calpain 2)
- COMT (catechol-O-methyltransferase)
- CRMP1 (collapsin response mediator protein 1)
- DIAPH1 (diaphanous related formin 1)
- ERN1 (endoplasmic reticulum to nucleus signaling 1)
- EVC (EvC ciliary complex subunit 1)
- GCG (glucagon)
- HTC2 (hypertrichosis 2 (generalized, congenital))
- IL4R (interleukin 4 receptor)
- MSMB (microseminoprotein beta)
- NHS (NHS actin remodeling regulator)
- PAX3 (paired box 3)
- POU4F3 (POU class 4 homeobox 3)
- PSPN (persephin)
- PSPH (phosphoserine phosphatase)
- REG1A (regenerating family member 1 alpha)
- STXBP3 (syntaxin binding protein 3)
- TH (tyrosine hydroxylase)
- NSD2 (nuclear receptor binding SET domain protein 2)
- RIDA (reactive intermediate imine deaminase A)
- TXNIP (thioredoxin interacting protein)
- NCS1 (neuronal calcium sensor 1)
- SYVN1 (synoviolin 1)
- BPIFA2 (BPI fold containing family A member 2)

Disease: Wolfram Syndrome
UMLS: C0043207
